Organism: Schizosaccharomyces pombe
Source: Gene Ontology annotations
Aspect: biological process
Evidence codes: IBA biological aspect of ancestor; IEA electronic annotation; IMP mutant phenotype

Genes annotated directly (2):
- chs1: involved in, IMP (part of ascospore wall assembly) PMID:10632879; IMP (part of ascospore formation) PMID:15277753; IBA
- gfa1 (glutamine-fructose-6-phosphate transaminase): involved in, IEA

Shown not to apply (2):
- cfr1 (CHS5-like protein Cfr1): involved in, IMP PMID:16598689
- chs2: involved in, IBA

GO term: chitin biosynthetic process
The chemical reactions and pathways resulting in the formation of chitin, a linear polysaccharide consisting of beta-(1->4)-linked N-acetyl-D-glucosamine residues.
Identifier: GO:0006031
Synonyms: beta-1,4-linked N-acetylglucosamine biosynthesis; beta-1,4-linked N-acetylglucosamine biosynthetic process; chitin anabolism; chitin biosynthesis; chitin formation; chitin synthesis
Parent terms: is a aminoglycan biosynthetic process; is a chitin metabolic process; is a glucosamine-containing compound biosynthetic process
